fibroadenoma
Homo sapiens, Harmonizome dataset GeneRIF Biological Term Annotations

Set type: biological term
Association: gene-biological term associations from literature-supported statements describing functions of genes
Measurement: association by literature curation

Genes (13):
- CALR (calreticulin)
- DIRAS3 (DIRAS family GTPase 3)
- ERBB2 (erb-b2 receptor tyrosine kinase 2)
- ESR1 (estrogen receptor 1)
- GJA1 (gap junction protein alpha 1)
- INHBA (inhibin subunit beta A)
- KDM4A (lysine demethylase 4A)
- MUC1 (mucin 1, cell surface associated)
- NAA11 (N-alpha-acetyltransferase 11, NatA catalytic subunit)
- RHEB (Ras homolog, mTORC1 binding)
- SLC5A5 (solute carrier family 5 member 5)
- TP53 (tumor protein p53)
- TXN (thioredoxin)
